GO term: double-strand break repair via break-induced replication
Species: Macaca mulatta
Database: Gene Ontology annotations
Description: The error-free repair of a double-strand break in DNA in which the centromere-proximal end of a broken chromosome searches for a homologous region in an intact chromosome. DNA synthesis initiates from the 3' end of the invading DNA strand, using the intact chromosome as the template, and progresses to the end of the chromosome.
Identifier: GO:0000727
Parent terms: is a double-strand break repair via homologous recombination
Aspect: biological process
Evidence codes: IBA biological aspect of ancestor; IEA electronic annotation

Genes annotated directly (1):
- MUS81 (MUS81 structure-specific endonuclease subunit): involved in, IEA; IBA

Genes annotated directly: involved in, IBA (11):
- CDC45 (cell division cycle 45)
- CDC7 (cell division cycle 7)
- GINS2 (GINS complex subunit 2)
- GINS4 (GINS complex subunit 4)
- MCM2 (minichromosome maintenance complex component 2)
- MCM3 (minichromosome maintenance complex component 3)
- MCM4 (minichromosome maintenance complex component 4)
- MCM5 (minichromosome maintenance complex component 5)
- MCM6 (minichromosome maintenance complex component 6)
- MCM7 (minichromosome maintenance complex component 7)
- MCMDC2 (minichromosome maintenance domain containing 2)
